Organism: Homo sapiens
Source: Harmonizome dataset GeneRIF Biological Term Annotations
Set type: biological term
Association: gene-biological term associations from literature-supported statements describing functions of genes
Measurement: association by literature curation

Genes (90):
- ABCB1 (ATP binding cassette subfamily B member 1)
- ABCG2 (ATP binding cassette subfamily G member 2 (JR blood group))
- ANO1 (anoctamin 1)
- AR (androgen receptor)
- ASXL1 (ASXL transcriptional regulator 1)
- BCR (BCR activator of RhoGEF and GTPase)
- BPIFA1 (BPI fold containing family A member 1)
- CALCA (calcitonin related polypeptide alpha)
- CCNT1 (cyclin T1)
- CCR5 (C-C motif chemokine receptor 5)
- CD38 (CD38 molecule)
- CD4 (CD4 molecule)
- CD82 (CD82 molecule)
- CDKN1A (cyclin dependent kinase inhibitor 1A)
- CLLU1 (chronic lymphocytic leukemia up-regulated 1)
- COL6A1 (collagen type VI alpha 1 chain)
- CRLF2 (cytokine receptor like factor 2)
- CSF3R (colony stimulating factor 3 receptor)
- CTNNB1 (catenin beta 1)
- CTSL (cathepsin L)
- DAXX (death domain associated protein)
- EGFR (epidermal growth factor receptor)
- ELANE (elastase, neutrophil expressed)
- EPHB4 (EPH receptor B4)
- ERBB4 (erb-b2 receptor tyrosine kinase 4)
- ERG (ETS transcription factor ERG)
- EYS (EGF-like photoreceptor maintenance factor)
- FLT3 (fms related receptor tyrosine kinase 3)
- G6PC2 (glucose-6-phosphatase catalytic subunit 2)
- GP1BA (glycoprotein Ib platelet subunit alpha)
- GRIA3 (glutamate ionotropic receptor AMPA type subunit 3)
- HDC (histidine decarboxylase)
- HGF (hepatocyte growth factor)
- HSD3B2 (hydroxy-delta-5-steroid dehydrogenase, 3 beta- and steroid delta-isomerase 2)
- IFNA1 (interferon alpha 1)
- IGF1R (insulin like growth factor 1 receptor)
- IGHM (immunoglobulin heavy constant mu)
- IL13RA2 (interleukin 13 receptor subunit alpha 2)
- IL3RA (interleukin 3 receptor subunit alpha)
- IL7 (interleukin 7)
- ITGAE (integrin subunit alpha E)
- ITGAL (integrin subunit alpha L)
- JAK2 (Janus kinase 2)
- KEAP1 (kelch like ECH associated protein 1)
- KMT2A (lysine methyltransferase 2A)
- LETMD1 (LETM1 domain containing 1)
- LIN7C (lin-7 cell polarity scaffold C)
- LPCAT2 (lysophosphatidylcholine acyltransferase 2)
- MAGED2 (MAGE family member D2)
- MDM2 (MDM2 proto-oncogene)
- MED19 (mediator complex subunit 19)
- MIR301A (microRNA 301a)
- MKI67 (marker of proliferation Ki-67)
- MUC1 (mucin 1, cell surface associated)
- MYCN (MYCN proto-oncogene, bHLH transcription factor)
- MYL11 (myosin light chain 11)
- NFATC2 (nuclear factor of activated T cells 2)
- NPM1 (nucleophosmin 1)
- NUDT9 (nudix hydrolase 9)
- P2RY8 (P2Y receptor family member 8)
- PAX5 (paired box 5)
- PECAM1 (platelet and endothelial cell adhesion molecule 1)
- PIGA (phosphatidylinositol glycan anchor biosynthesis class A)
- PKIB (cAMP-dependent protein kinase inhibitor beta)
- PRDX2 (peroxiredoxin 2)
- PRKCQ (protein kinase C theta)
- PROM1 (prominin 1)
- PTAFR (platelet activating factor receptor)
- PTEN (phosphatase and tensin homolog)
- RAG1 (recombination activating 1)
- RAG2 (recombination activating 2)
- RPS4Y1 (ribosomal protein S4 Y-linked 1)
- RUNX1 (RUNX family transcription factor 1)
- S1PR1 (sphingosine-1-phosphate receptor 1)
- SGMS1 (sphingomyelin synthase 1)
- SMAD2 (SMAD family member 2)
- SMAD3 (SMAD family member 3)
- STAT5A (signal transducer and activator of transcription 5A)
- STRA13
- SYT10 (synaptotagmin 10)
- TERT (telomerase reverse transcriptase)
- TGFB1I1 (transforming growth factor beta 1 induced transcript 1)
- TLR2 (toll like receptor 2)
- TNNI2 (troponin I2, fast skeletal type)
- TP53 (tumor protein p53)
- TPT1 (tumor protein, translationally-controlled 1)
- UBE4A (ubiquitination factor E4A)
- UXT (ubiquitously expressed prefoldin like chaperone)
- YTHDF2 (YTH N6-methyladenosine RNA binding protein F2)
- ZNF395 (zinc finger protein 395)

Gene set: clone
